Organism: Homo sapiens
Source: Enrichr library Cancer Cell Line Encyclopedia
Set type: genes highly expressed in a cancer cell line relative to other lines
Resource: https://portals.broadinstitute.org/ccle/home

Genes (83):
- ABCC10 (ATP binding cassette subfamily C member 10)
- ACOXL (acyl-CoA oxidase like)
- ADAM23 (ADAM metallopeptidase domain 23)
- ADH1C (alcohol dehydrogenase 1C (class I), gamma polypeptide)
- AICDA (activation induced cytidine deaminase)
- ARHGEF16 (Rho guanine nucleotide exchange factor 16)
- B3GALT5-AS1 (B3GALT5 antisense RNA 1)
- CAPN9 (calpain 9)
- CCDC87 (coiled-coil domain containing 87)
- CDH26 (cadherin 26)
- CDKN1C (cyclin dependent kinase inhibitor 1C)
- CFAP126 (cilia and flagella associated protein 126)
- CIMAP3 (ciliary microtubule associated protein 3)
- CIMIP1 (ciliary microtubule inner protein 1)
- CLIC6 (CLIC family member 6)
- CLXN (calaxin)
- CP (ceruloplasmin)
- CXCL14 (C-X-C motif chemokine ligand 14)
- DRC1 (dynein regulatory complex subunit 1)
- FAAP20 (FA core complex associated protein 20)
- FAM81B (family with sequence similarity 81 member B)
- FER1L4 (fer-1 like family member 4 (pseudogene))
- FFAR4 (free fatty acid receptor 4)
- FOXP4 (forkhead box P4)
- FRS3 (fibroblast growth factor receptor substrate 3)
- HYAL4 (hyaluronidase 4)
- IGHV1-69 (immunoglobulin heavy variable 1-69)
- IGLV4-60 (immunoglobulin lambda variable 4-60)
- IGLV6-57 (immunoglobulin lambda variable 6-57)
- KLHL3 (kelch like family member 3)
- LINC00261 (long independently transcribed non-coding RNA 261)
- LITATS1 (lncRNA induced by TGF-beta and antagonizes TGF-beta signaling 1)
- LOC100130894
- LOC100505839
- LOC100507218
- LOC284749
- LOC285419
- LOC728978
- LRRC73 (leucine rich repeat containing 73)
- LY6D (lymphocyte antigen 6 family member D)
- MAD2L1BP (MAD2L1 binding protein)
- MEAF6 (MYST/Esa1 associated factor 6)
- MED20 (mediator complex subunit 20)
- MMEL1 (membrane metalloendopeptidase like 1)
- MRPS18A (mitochondrial ribosomal protein S18A)
- MUC16 (mucin 16, cell surface associated)
- MVB12B (multivesicular body subunit 12B)
- OARD1 (O-acyl-ADP-ribose deacylase 1)
- ODAD1 (outer dynein arm docking complex subunit 1)
- PANK4 (pantothenate kinase 4 (inactive))
- PEX10 (peroxisomal biogenesis factor 10)
- PLCH2 (phospholipase C eta 2)
- POLR1C (RNA polymerase I and III subunit C)
- PRDM16 (PR/SET domain 16)
- PRXL2B (peroxiredoxin like 2B)
- RAB37 (RAB37, member RAS oncogene family)
- RER1 (retention in endoplasmic reticulum sorting receptor 1)
- RGS7BP (regulator of G protein signaling 7 binding protein)
- RIPPLY3 (ripply transcriptional repressor 3)
- RNASE1 (ribonuclease A family member 1, pancreatic)
- RNF183 (ring finger protein 183)
- SAYSD1 (SAYSVFN motif domain containing 1)
- SKI (SKI proto-oncogene)
- SLC13A5 (solute carrier family 13 member 5)
- SLC15A2 (solute carrier family 15 member 2)
- SLC26A9 (solute carrier family 26 member 9)
- SLC2A12 (solute carrier family 2 member 12)
- SMOC1 (SPARC related modular calcium binding 1)
- STS (steroid sulfatase)
- TAF8 (TATA-box binding protein associated factor 8)
- TCL1A (TCL1 family AKT coactivator A)
- TEKT2 (tektin 2)
- TFF2 (trefoil factor 2)
- TFF3 (trefoil factor 3)
- TH (tyrosine hydroxylase)
- TJAP1 (tight junction associated protein 1)
- TMPRSS3 (transmembrane serine protease 3)
- TNFRSF14 (TNF receptor superfamily member 14)
- TOMM6 (translocase of outer mitochondrial membrane 6)
- UBR2 (ubiquitin protein ligase E3 component n-recognin 2)
- VSTM2L (V-set and transmembrane domain containing 2 like)
- XPO5 (exportin 5)
- YIPF3 (Yip1 domain family member 3)

Gene set: YAPC PANCREAS
